Ancylobacter aquaticus: curated Gene Ontology annotations
Source: UniProt-GOA
Evidence codes: ISS sequence or structural similarity

cytoplasm (cellular component, GO:0005737)
- gvpN (Gas vesicle ATPase GvpN): located in, ISS
